# autosomal recessive limb-girdle muscular dystrophy type 2B

Organism: Mus musculus
Source: Alliance of Genome Resources disease annotations
Evidence codes: IEA electronic annotation; TAS traceable author statement

An autosomal recessive limb-girdle muscular dystrophy that has material basis in homozygous or compound heterozygous mutation in the gene encoding the skeletal muscle protein dysferlin (DYSF) on chromosome 2p13.

Associated genes (2):
- Dysf (dysferlin): implicated, TAS (Dysf<im>) PMID:10508505; TAS (Dysf<tm1Meho>) PMID:15254015; TAS (Dysf<prmd>) PMID:15254015; 2 more | implicated via orthology, IEA based on DYSF (Hsa)
- Vdr (vitamin D (1,25-dihydroxyvitamin D3) receptor): marker via orthology, IEA based on VDR (Hsa)

Identifier: DOID:0110276
Synonyms: LGMD2B; LGMD3; limb-girdle muscular dystrophy due to dysferlin deficiency; LIMB-GIRDLE MUSCULAR DYSTROPHY, TYPE 2B; Muscular dystrophy, limb-girdle, type 3
Parent terms: is a autosomal recessive limb-girdle muscular dystrophy
